Disease: pseudohypoparathyroidism type 1C
Species: Drosophila melanogaster
Database: Alliance of Genome Resources disease annotations
Description: A pseudohypoparathyroidism that has material basis in a heterozygous mutation on the maternal allele of the GNAS gene on chromosome 20q13.
Identifier: DOID:0051013
Synonyms: PHP1C; PHP IC; Pseudohypoparathyroidism Type IC
Parent terms: is a pseudohypoparathyroidism
Evidence codes: IEA electronic annotation

Associated genes (1):
- Galphas (G protein alpha subunit s): implicated via orthology, IEA based on GNAS (Hsa)
